microRNA set: GO0070852 cell body fiber
Species: Mus musculus
Database: miEAA, miRWalk GO mature

microRNAs (4):
mmu-miR-470-5p, mmu-miR-411-3p, mmu-miR-127-5p, mmu-miR-22-3p
